Compound: PD228132
Species: Homo sapiens
Database: Probes & Drugs

Targets (9):
- CYP1A2 (cytochrome P450 family 1 subfamily A member 2): biochemical pActivity 4.8
- MEN1 (menin 1): biochemical pActivity 5.3
- CYP3A4 (cytochrome P450 family 3 subfamily A member 4): biochemical pActivity 5.95
- CYP2C19 (cytochrome P450 family 2 subfamily C member 19): biochemical pActivity 5.9
- CYP2C9 (cytochrome P450 family 2 subfamily C member 9): biochemical pActivity 5.6
- GAA (alpha glucosidase): biochemical pActivity 4.95
- MAPT (microtubule associated protein tau): biochemical pActivity 5.0
- KMT2A (lysine methyltransferase 2A): biochemical pActivity 5.3
- HTT (huntingtin): biochemical pActivity 4.7
